# Hsp90 protein binding

Organism: Candida dubliniensis CD36
Source: Gene Ontology annotations
Aspect: molecular function
Evidence codes: IEA electronic annotation

Binding to Hsp90 proteins, any of a group of heat shock proteins around 90kDa in size.

Genes annotated directly (1):
- SBA1 (Hsp90 cochaperone): enables, IEA

Identifier: GO:0051879
Synonyms: Hsp90 binding; Hsp90 class protein binding
Parent terms: is a heat shock protein binding
